Organism: Drosophila melanogaster
Source: FlyBase gene groups

Members (9):
- Cdc42 (Cell division cycle 42)
- Miro (Mitochondrial Rho)
- Mtl (Mig-2-like)
- Rac1 (Rac1)
- Rac2 (Rac2)
- Rho1 (Rho1)
- RhoBTB (Rho-related BTB domain containing)
- RhoL (Rho-like)
- RhoU (RhoU)

Gene group: Rho gtpases (RHO)
Identifier: FBgg0000320
Parent terms: subgroup of Ras gtpase superfamily (RAS-SF)
